acute pancreatitis
Homo sapiens, DISEASES (Jensen lab), experiments channel; confidence from 1 to 5

A pancreatitis that is characterized by inflammation of the pancreas over a short period of time and has symptoms of severe abdominal pain, nausea, vomiting, diarrhea, fever, and shock.

Identifier: DOID:2913
Parent terms: is a pancreatitis

Genes annotated directly: confidence 1, TIGA (16):
- ADAMTS18 (ADAM metallopeptidase with thrombospondin type 1 motif 18)
- MED8 (mediator complex subunit 8)
- CPA2 (carboxypeptidase A2)
- TMEM209 (transmembrane protein 209)
- CDC20 (cell division cycle 20)
- TIE1 (tyrosine kinase with immunoglobulin like and EGF like domains 1)
- SZT2 (SZT2 subunit of KICSTOR complex)
- CPA5 (carboxypeptidase A5)
- ELOVL1 (ELOVL fatty acid elongase 1)
- TMEM125 (transmembrane protein 125)
- HYI (hydroxypyruvate isomerase (putative))
- CPA4 (carboxypeptidase A4)
- C1orf210 (chromosome 1 open reading frame 210)
- MPL (MPL proto-oncogene, thrombopoietin receptor)
- EBNA1BP2 (EBNA1 binding protein 2)
- SSMEM1 (serine rich single-pass membrane protein 1)
